FOXM1 (forkhead box M1)
Homo sapiens, ChEA3 tissue library, innate immunity

Content: genes co-expressed with the factor in samples of this tissue

Co-expressed genes (300):
GTSE1, POLQ, MKI67, SKA3, PRC1, PRR11, TICRR, BRCA1, MCM8, KIF2C, MCM4, CDC25A, UBE2C, RAD54L, PLK1, KIF11, NUF2, CEP55, SHCBP1, STIL, TPX2, KIF14, HJURP, MYBL2, KNL1,
ANLN, ESPL1, NCAPG2, NUSAP1, CDCA2, NCAPG, FANCI, TOP2A, AURKA, GINS1, CDCA8, CHAF1A, ASPM, RUMY3, BUB1B, PLK4, TTK, CDC6, CENPA, POLE, KPNA2, ATAD2, DEPDC1, WDR62, PA2G4,
ORC1, KIF18B, KNTC1, CIP2A, PBK, NCAPD2, RFWD3, CDT1, TMPO, HMMR, MND1, DLGAP5, INCENP, KIFC1, MELK, RP11-551L14.8, TFDP1, ESCO2, PARPBP, E2F8, SLFN13, SGO2, CDCA3, SF3B3, TIMELESS,
BLM, KIF20B, MCM10, ZWINT, SKA1, RRM1, BUB1, CSE1L, SPAG5, RP11-381E24.1, DTL, CDK1, UHRF1, FANCA, CKAP2L, NCAPD3, EXO1, NEK2, CENPF, PGAM5, CCNB1, NUP155, KIF4A, CDKN2C, BIRC5,
KIF15, MDC1, PAICS, MCM7, FEN1, RP11-599J14.2, FAM111B, CENPE, CS, RACGAP1, GMPS, CKAP2, RUMY2, CDC25C, CENPN, KIF18A, DDX11, SIGLEC29P, ARHGAP11A, RUMY4, MCM6, CYB5B, GMNN, PRAC2, SRPK1,
KIF23, UBE2T, BORA, BAZ1B, NUP205, UTP20, IFITM5, SIGLEC28P, DHFR, RECQL4, PRPF19, CENPO, WDHD1, NKD2, RP11-22B23.2, MTFR2, ONECUT2, TUBB, SMC2, GNG13, CIT, MAD2L1, SPDL1, WNT10B, AURKB,
GTSF1, UTP4, TERT, SMC4, CCT3, ERLEC1P1, HROB, VARS1, MCM3, ERCC6L, CCDC68, SNX18P7, RPL6, DDN, RFC3, GCSHP5, IGLL1, MNX1, RP11-551L14.7, CDH24, E2F1, NDC1, BRI3BP, DNA2, NOP56,
DKC1, ZNF367, NAT10, PKN3, ACRV1, CCNB2, RPL12P10, NUP153, NEIL3, KMT5A, CCT5, RAN, CCNE1, AC005682.6, PUS7, TROAP, CCNA2, CCT2, ZNRF2P2, TRDJ3, TRDC, RBL1, DUSP5P1, KIF22, NDC80,
PDCD11, BRIX1, NOLC1, PTMA, CCNF, CDCA5, C21orf58, RP11-415I12.2, SIX4, TACC3, TRDJ4, HEATR1, DIAPH3, MPHOSPH9, DDX55, FBL, RCC1, TCL1B, RPL4, PRKDC, RP11-520B13.8, RP11-38J22.2, RP11-325P15.1, NOP14, IGLJ1,
GINS2, HOXB4, TCL1A, KNSTRN, E2F2, SASS6, RP11-540B6.3, CHAF1B, DBF4B, DSCC1, CTD-2318O12.1, AC108463.2, MTA2, DDX19A, HSP90AB1, USP10, POLA1, ELAVL1, SPC25, TUBA8, MBTPS1, MYC, CKS1B, GAS2, DDX12P,
TRDJ2, DDIAS, PSME3, GLT1D1, FANCB, NOL11, RAD54B, ILF2, HPDL, CDCA7, LRRC59, MYO19, METAP1D, LCT, PCNA, XPO5, PIP5K1A, BAG2, NLRP6, TUBA1B, TERF2, LBR, SIX1, TBX20, SKP2,
TONSL, TRAP1, ANAPC1, IQGAP3, CENPI, RANBP1, DEK, ZMYND8, CHEK1, NELFCD, NUCB2, RAD51, ZGRF1, WDR76, SGO1, CLSPN, KARS1, TRIP13, SLC25A10, C12orf75, NME1, RFC4, FARSB, TCOF1, DLX1
